# lepromatous leprosy

Organism: Mus musculus
Source: Alliance of Genome Resources disease annotations
Evidence codes: IEA electronic annotation

A leprosy that results in early cutaneous lesions which consist of pale macules that are small, diffuse, and symmetric. This form of leprosy is characterized by hypoesthesia over extensor surfaces of the distal extremities, alopecia affecting lateral aspects of the eyebrows, saddle-nose deformity and oral lepromas.

Associated genes (7):
- Cd163 (CD163 antigen): marker via orthology, IEA based on CD163 (Hsa)
- C3 (complement component 3): marker via orthology, IEA based on C3 (Hsa)
- H2-Aa (histocompatibility 2, class II antigen A, alpha): implicated via orthology, IEA based on HLA-DQA1 (Hsa)
- Mbl2 (mannose-binding lectin (protein C) 2): implicated via orthology, IEA based on MBL2 (Hsa)
- Il27 (interleukin 27): marker via orthology, IEA based on IL27 (Hsa)
- Cfb (complement factor B): marker via orthology, IEA based on CFB (Hsa)
- Il17a (interleukin 17A): marker via orthology, IEA based on IL17A (Hsa)

Identifier: DOID:10887
Synonyms: cutaneous leprosies; Cutaneous Leprosy; lepromatous leprosies; nodular leprosies; nodular leprosy; type L leprosy
Parent terms: is a leprosy
